GO term: ESCRT II complex
Species: Bos taurus
Database: Gene Ontology annotations
Description: An endosomal sorting complex required for transport and functions downstream of ESCRT I complex. It consists of the class E vacuolar protein sorting (Vps) proteins and is required for the membrane recruitment of ESCRT III complex and binds to ubiquitinated cargoes.
Identifier: GO:0000814
Parent terms: is a ESCRT complex; is a membrane protein complex; part of endosome membrane
Aspect: cellular component
Evidence codes: IBA biological aspect of ancestor; IEA electronic annotation

Genes annotated directly (3):
- SNF8 (SNF8 subunit of ESCRT-II): part of, IEA
- VPS25 (vacuolar protein sorting 25 homolog): part of, IEA; IBA
- VPS36 (vacuolar protein sorting 36 homolog): part of, IEA; IBA
